Gene list: LAMB1
Species: Homo sapiens
Database: Enrichr library BioPlex 2017
Set type: proteins that physically interact with the named protein or belong to its complex
Resource: http://bioplex.hms.harvard.edu/

Genes (11):
BCAM, COLEC12, CRP, DEFA1, LGALS3, LGALS9, LYZL2, OS9, PSG8, PTPRK, SERPINA12
